GOBP_CLEAVAGE_FURROW_FORMATION
Mus musculus, MSigDB 2026.2.Mm, GO biological process

cleavage furrow formation

Exact source: GO:0036089

Members (8):
Aurkb, Plk1, Rhoa, Snx18, Snx33, Snx9, Spire1, Spire2
